Organism: Xenopus tropicalis
Source: Gene Ontology annotations
Aspect: biological process
Evidence codes: IBA biological aspect of ancestor

Genes annotated directly (1):
- acp6 (acid phosphatase 6, lysophosphatidic): involved in, IBA

GO term: lysobisphosphatidic acid metabolic process
The chemical reactions and pathways involving a lysobisphosphatidic acid. A lysobisphosphatidic acid is a lysophosphatidic acid having the unusual property of a phosphodiester moiety linked to positions sn-1 and sn1' of glycerol; and two additional fatty acids esterified to the glycerol head group.
Identifier: GO:2001311
Synonyms: bis(monoacylglycerol) hydrogen phosphate (BMP) metabolic process; bis(monoacylglycerol) hydrogen phosphate (BMP) metabolism; bis(monoacylglycerol) hydrogen phosphate metabolic process; bis(monoacylglycerol) hydrogen phosphate metabolism; LBPA metabolic process; LBPA metabolism
Parent terms: is a glycerophospholipid metabolic process; is a alditol phosphate metabolic process
